Muscular Dystrophy, Emery-Dreifuss
Homo sapiens, DisGeNET, curated associations

UMLS: C0410189
Class: Disease or Syndrome

Associated genes (6):
- SYNE1 (spectrin repeat containing nuclear envelope protein 1): score 0.77; CTD, GENOMICS_ENGLAND; 0 papers
- LMNA (lamin A/C): score 0.70; CTD; 3 papers
- SYNE2 (spectrin repeat containing nuclear envelope protein 2): score 0.54; CTD, GENOMICS_ENGLAND; 0 papers
- EMD (emerin): score 0.40; CTD; 0 papers
- FHL1 (four and a half LIM domains 1): score 0.40; GENOMICS_ENGLAND; 0 papers
- TMEM43 (transmembrane protein 43): score 0.32; CTD; 0 papers
